# NONHSAG048824

Organism: Homo sapiens
Source: miEAA, NPInter mature

microRNAs (2):
hsa-miR-371a-3p, hsa-miR-670-5p
